hyperekplexia 4
Homo sapiens, GenCC gene-disease validity submissions

Identifier: MONDO:0044330

Genes (1):
- ATAD1 (ATPase family AAA domain containing 1): moderate (autosomal recessive, Ambry Genetics); strong (autosomal recessive, Labcorp Genetics (formerly Invitae)) PMID:28180185 PMID:29390050; strong (autosomal recessive, PanelApp Australia) PMID:28180185 PMID:29390050
